Organism: Homo sapiens
Source: Harmonizome dataset DisGeNET Gene-Phenotype Associations
Set type: phenotype
Association: gene-phenotype associations curated from genetic association studies
Measurement: genetic association by data aggregation from genome-wide association and other genetic association studies

Genes (36):
- GNAO1 (G protein subunit alpha o1)
- PPARGC1A (PPARG coactivator 1 alpha)
- TOR1A (torsin family 1 member A)
- PIGQ (phosphatidylinositol glycan anchor biosynthesis class Q)
- INPP4A (inositol polyphosphate-4-phosphatase type I A)
- DRD2 (dopamine receptor D2)
- NR4A1 (nuclear receptor subfamily 4 group A member 1)
- CYP4F3 (cytochrome P450 family 4 subfamily F member 3)
- CAMK4 (calcium/calmodulin dependent protein kinase IV)
- CSF1R (colony stimulating factor 1 receptor)
- SLC13A5 (solute carrier family 13 member 5)
- NTN1 (netrin 1)
- CP (ceruloplasmin)
- HTR2A (5-hydroxytryptamine receptor 2A)
- PPP1R1B (protein phosphatase 1 regulatory inhibitor subunit 1B)
- GRIN1 (glutamate ionotropic receptor NMDA type subunit 1)
- HTT (huntingtin)
- NUS1 (NUS1 dehydrodolichyl diphosphate synthase subunit)
- DEAF1 (DEAF1 transcription factor)
- CDK13 (cyclin dependent kinase 13)
- DCC (DCC netrin 1 receptor)
- PDYN (prodynorphin)
- KMT2A (lysine methyltransferase 2A)
- PRKD1 (protein kinase D1)
- OPRM1 (opioid receptor mu 1)
- SV2A (synaptic vesicle glycoprotein 2A)
- PRKRA (protein activator of interferon induced protein kinase EIF2AK2)
- PGAP3 (post-GPI attachment to proteins phospholipase 3)
- GFM2 (GTP dependent ribosome recycling factor mitochondrial GFM2)
- KMT2B (lysine methyltransferase 2B)
- ITPR1 (inositol 1,4,5-trisphosphate receptor type 1)
- THAP1 (THAP domain containing 1)
- MAPK3 (mitogen-activated protein kinase 3)
- CYB5R3 (cytochrome b5 reductase 3)
- HTR1A (5-hydroxytryptamine receptor 1A)
- GNAL (G protein subunit alpha L)

Set: Involuntary Movements
Involuntary contractions of muscle leading to involuntary movements of extremities, neck, trunk, or face. (Human Phenotype Ontology, HP_0004305)
Link: https://www.disgenet.org/browser/0/1/0/C0427086
